Organism: Homo sapiens
Source: miEAA, GO Annotations indirect mature

microRNAs (44):
hsa-miR-4781-3p, hsa-miR-4719, hsa-miR-548aq-3p, hsa-miR-3187-3p, hsa-miR-324-3p, hsa-miR-155-5p, hsa-miR-4701-5p, hsa-miR-3692-3p, hsa-miR-197-3p, hsa-miR-3663-5p, hsa-miR-146b-5p, hsa-miR-4731-3p, hsa-miR-146a-5p, hsa-miR-320a-3p, hsa-miR-548s, hsa-miR-548ae-3p, hsa-miR-140-3p, hsa-miR-155-3p, hsa-miR-548x-3p, hsa-miR-145-5p, hsa-miR-548j-3p, hsa-miR-4716-5p, hsa-miR-335-5p, hsa-miR-382-3p, hsa-miR-6843-3p,
hsa-miR-548am-3p, hsa-miR-92a-3p, hsa-miR-6848-3p, hsa-miR-548z, hsa-miR-548d-3p, hsa-miR-1264, hsa-miR-4755-3p, hsa-miR-4801, hsa-miR-4435, hsa-miR-548ah-3p, hsa-miR-6131, hsa-miR-548bb-3p, hsa-miR-548h-3p, hsa-miR-588, hsa-miR-140-5p, hsa-miR-548ac, hsa-miR-143-3p, hsa-miR-22-3p, hsa-miR-548aj-3p

microRNA set: minus-end directed microfilament motor activity (GO:0060001)
